KPNRTBM1
Homo sapiens, Harmonizome dataset CCLE Cell Line Gene Mutation Profiles

Set type: cell line
Association: gene-cell line associations by mutation of gene in cell line
Measurement: gene mutation by hybrid capture sequencing

Genes (62):
- ADAM28 (ADAM metallopeptidase domain 28)
- ADCK5 (aarF domain containing kinase 5)
- ADGRG4 (adhesion G protein-coupled receptor G4)
- AKAP12 (A-kinase anchoring protein 12)
- ALK (ALK receptor tyrosine kinase)
- CACNB2 (calcium voltage-gated channel auxiliary subunit beta 2)
- CEP43 (centrosomal protein 43)
- CHRNA5 (cholinergic receptor nicotinic alpha 5 subunit)
- CLTCL1 (clathrin heavy chain like 1)
- CNTN5 (contactin 5)
- CTBP2 (C-terminal binding protein 2)
- CXCL12 (C-X-C motif chemokine ligand 12)
- DACH1 (dachshund family transcription factor 1)
- DCLK2 (doublecortin like kinase 2)
- DGKG (diacylglycerol kinase gamma)
- EPHA6 (EPH receptor A6)
- ETV1 (ETS variant transcription factor 1)
- FGFR2 (fibroblast growth factor receptor 2)
- FLI1 (Fli-1 proto-oncogene, ETS transcription factor)
- FLT4 (fms related receptor tyrosine kinase 4)
- FMN2 (formin 2)
- FOXP1 (forkhead box P1)
- GUCY2C (guanylate cyclase 2C)
- HSP90B1 (heat shock protein 90 beta family member 1)
- ITGA5 (integrin subunit alpha 5)
- ITPR2 (inositol 1,4,5-trisphosphate receptor type 2)
- JAK2 (Janus kinase 2)
- KAT6B (lysine acetyltransferase 6B)
- KIAA1549 (KIAA1549)
- LATS2 (large tumor suppressor kinase 2)
- LRGUK (leucine rich repeats and guanylate kinase domain containing)
- MAML3 (mastermind like transcriptional coactivator 3)
- MAP3K14 (mitogen-activated protein kinase kinase kinase 14)
- MAPK6 (mitogen-activated protein kinase 6)
- MARK1 (microtubule affinity regulating kinase 1)
- MARK3 (microtubule affinity regulating kinase 3)
- MSH6 (mutS homolog 6)
- MTUS2 (microtubule associated scaffold protein 2)
- MUC1 (mucin 1, cell surface associated)
- MYH1 (myosin heavy chain 1)
- MYLK (myosin light chain kinase)
- MYO18B (myosin XVIIIB)
- NCAM1 (neural cell adhesion molecule 1)
- NCAPD3 (non-SMC condensin II complex subunit D3)
- NEK3 (NIMA related kinase 3)
- NFIA (nuclear factor I A)
- NPM1 (nucleophosmin 1)
- NPR1 (natriuretic peptide receptor 1)
- NR1H2 (nuclear receptor subfamily 1 group H member 2)
- PAX3 (paired box 3)
- PIK3C2A (phosphatidylinositol-4-phosphate 3-kinase catalytic subunit type 2 alpha)
- PIK3C2G (phosphatidylinositol-4-phosphate 3-kinase catalytic subunit type 2 gamma)
- PLEKHA5 (pleckstrin homology domain containing A5)
- PRKDC (protein kinase, DNA-activated, catalytic subunit)
- RASGRF1 (Ras protein specific guanine nucleotide releasing factor 1)
- TNIK (TRAF2 and NCK interacting kinase)
- TOP2A (DNA topoisomerase II alpha)
- TP63 (tumor protein p63)
- TRPS1 (transcriptional repressor GATA binding 1)
- TTN (titin)
- UBE3B (ubiquitin protein ligase E3B)
- VEGFC (vascular endothelial growth factor C)
